Organism: Candida albicans SC5314
Source: Candida Genome Database phenotype annotations

Genes whose perturbation gives this phenotype (1):
- GNA1 (glucosamine 6-phosphate N-acetyltransferase): null, homozygous diploid, classical genetics PMID:10878139

Phenotype: nutrient uptake: absent (N-acetyl-D-glucosamine)
Parent terms: is a nutrient uptake: absent
